Adrenergic receptor Alpha-1 (ADRA1)
Therapeutic Target Database, successful target

Synonyms: Alpha1-adrenoceptor; Alpha(1)-adrenoceptor
Class: GPCR rhodopsin

Drugs by highest clinical status
Approved: Ergotamine (agonist); Midodrine (agonist); Labetalol (antagonist); Carvedilol (antagonist); Prazosin (antagonist); Urapidil (antagonist)
Withdrawn from market: Phenylpropanolamine (agonist)
Discontinued in Phase 3: Metazosin (antagonist)
Terminated: DC-015 (antagonist)
